microRNA set: Gm15406
Species: Mus musculus
Database: miEAA, NPInter mature

microRNAs (9):
- mmu-miR-5127
- mmu-miR-488-3p
- mmu-miR-532-5p
- mmu-miR-497a-5p
- mmu-miR-7220-3p
- mmu-miR-409-3p
- mmu-miR-369-3p
- mmu-miR-136-5p
- mmu-miR-6370
